Capuchin ears
Homo sapiens, Enrichr library DisGeNET

Set type: genes associated with a disease
Resource: https://www.disgenet.org

Genes (25):
FOXL2, EDNRA, ECE1, PQBP1, FGF10, FGFR3, BCL11A, DDX11, MBD5, FRAS1, EYA1, PIGN, CHD4, GRIP1, DACT1, SIN3A, FREM2, TCF4, BRWD3, DHODH, FGFR2, KCTD1, PIEZO1, IGBP1, GNAI3
